Organism: Homo sapiens
Source: Human Phenotype Ontology gene annotations

Genes with this phenotype in their diseases (1):
- AEBP1 (AE binding protein 1): Ehlers-Danlos syndrome, classic-like, 2 (OMIM:618000, 1/2)

Phenotype: Facet joint arthrosis
Osteoarthritis of facet joints in the spine. Degeneration of cartilage in the facet joints results in bone rubbing on bone and reactive new bone formation visible on X-ray.
Identifier: HP:0030871
Synonyms: Facet arthritis
Parent terms: is a Abnormality of spinal facet joint
